Organism: Mus musculus
Source: DoRothEA, low-confidence levels D and E
Confidence scale: A (highest, curated) to E (lowest, predicted from motifs or co-expression)

Confidence E, positive mode of regulation (1144):
Scn1b, Plpp7, B4gat1, Tln2, Ugdh, Ddr2, Pofut1, Cacna1a, Galt, Zfp128, Selenon, Fbn1, Ccdc80, Aspa, Plp1, Adgrl1, Lims2, Chsy3, Pla2g5, Dsel, Cnpy4, Zfta, Reck, Notch3, Arhgef10l,
Tnxb, Vwa1, Tmem200b, Lypd6, Adamts10, Omg, Trp53i11, Kcnd1, Npr2, Card10, Ccn3, Rasa1, Adgrg2, Exoc3l4, Pard3b, Trpv2, Mtss2, Apcdd1, Serpini1, Pcdhb7, Txndc9, Ndufaf8, Timp2, Podn, Habp4,
Tcf7l1, Misp3, Adcy7, Prr15, Npb, Gpr161, Hspb2, Serpinb6c, Cpt1c, Tff3, Sox5, Cav1, Adipor1, Col5a2, Cygb, Ccdc141, Cpxm2, Fuom, Cd276, Exoc3l2, Cadm3, Pick1, Rad54l2, Kazald1, Dkk3,
Tnfsf12, Nrbp1, Ehbp1, Ppp3cb, Ro60, Gypa, Cyb5r3, Bok, Hnrnpl, Galnt13, Boc, Nynrin, Prrc2b, Crybb1, Epb41l2, Brca1, Arvcf, Map2k2, Mfap5, Pi16, Cul7, Gfra2, Tmem35a, Igf2, Trib3,
Creb3l1, Gpr156, Rab9b, Dbn1, Glrx3, Aldh1a3, Kcnq3, Tle2, Phgdh, Cyp3a57, Vwf, Selenbp2, AU021092, Med12, Ndufv3, Lcat, Abhd14a, Grip2, Smo, Wscd2, Nap1l3, Cmklr1, Ccn5, Prkn, Gpsm2,
Aff3, Pex11a, C1qtnf2, Pgm5, Zfpm2, Fhl1, Prkcsh, Pcdhb17, Ank1, Dpt, Cdk15, Rnf166, Htra3, Cdk16, Prcp, Kcnj12, Smg7, Srpk1, Cdo1, Tmem35b, Pagr1a, Ninj2, Cdc42bpa, Col14a1, Tnc,
Pygm, Alx4, Loxl1, Ebf1, Svbp, Tpm2, Fez1, Crhbp, Aoc3, Cbfa2t3, Ctdsp1, Coxfa4l3, Il4ra, Acox2, Cxcl12, Plppr4, Prdm5, Glyctk, Ace, Scara5, Cnrip1, Hhipl1, Gna12, Wasf3, Map1a,
Cyyr1, Agmo, Irag1, Hoxd10, Fut1, Nrros, Il16, Map3k9, Cyp2d9, Adamtsl3, Tbxa2r, Tspan1, Adcyap1r1, Atp13a4, Slc6a3, Zmiz1, Myh11, Slc9a6, Agap1, Ldoc1, Prkd1, Mageh1, Mgp, Cyp2d40, Serpinb6d,
Gsn, Tceal7, Lhx6, Mdfi, Mvb12b, Lrrc4, Fam149a, Gask1b, Aldh1a2, Lrrc32, Pcdhb15, Cdc25c, Cgnl1, Gnai2, Arhgef17, Fbln7, Pld3, Bgn, Prdm6, Comtd1, Bmerb1, Pcolce, Bin1, Il17rd, Crh,
Cntn4, Ebf2, Gprc5c, Kirrel1, Slc1a7, Dlg3, Emp3, Nyap1, Trabd2b, Cx3cl1, Fam117a, Cyp3a25, Dpysl3, Rdh8, Ccng2, Llgl1, Colec12, Cd4, Maf1, Slc15a3, Or12d17, Cavin1, Fcgrt, Slc25a23, Mfap2,
A1bg, Lmo4, Mrgprd, Fgfr1, Nkain1, C1s1, Maob, Pamr1, Pira2, Dpysl2, Rcor2, Hacd4, Rhot2, Snx21, Sema3b, B3galt4, Mpig6b, Npy5r, Slc12a4, Rgl1, Cpeb1, Slc16a3, Fkbp7, Dixdc1, Olfml2a,
Kank3, Gas7, Epha3, Gas1, Cct8l1, Wnt10b, Col3a1, Man1c1, Fhod3, Amot, Hic1, Mrc2, Dchs1, Larp1b, Mmrn2, Fat4, Mpzl1, Camk1, Glt8d2, Nes, Jam2, Pdgfrl, Sorbs1, Rasgef1c, Sdc3,
Plac9, Gnal, Arl6ip5, Ski, Cd248, Samd4b, Tff2, Cyp3a44, Meox1, Cux1, Lim2, Cdon, Tmcc2, Cdk2ap1, Afap1, Col5a1, Trpv1, Tepsin, Ldb2, Il1b, Pcdhb19, Camkk2, Cyp2d22, Abca8b, E2f6,
Fgl2, Cxcl14, Dnmt3l, Hspa12b, Npr1, Fgd5, Setbp1, Clstn1, Dclk1, Fli1, Slc8a1, Cmtm8, Rarres2, Sdc2, Csrp3, Lhfp, Pcdhb9, Ednra, Ldlrad4, Tbx18, Olfm2, Gpsm1, Spef1, Pnma8b, Sema6d,
Gng11, Angptl2, Safb, Septin11, Wdtc1, Lrp1, Clstn2, Col6a2, Adcy2, Cpsf4l, Arhgap23, Gjc2, Srpx, Gal3st4, Fgf18, Baiap2l2, Ccdc89, Calhm5, Il17d, Itgbl1, Cxxc1, Cntfr, Cyp2u1, Dnm1, Pcdhb12,
Klf1, Tshz1, Pcdhgc3, Fndc11, Npas3, Apod, Abcg4, Gucy1a1, Mmp2, Tspyl5, Kif3c, Dennd2a, Ccdc3, Cntnap1, Pde5a, Ybx3, Cys1, Slco1c1, Zfp853, Ddah2, Dysf, Arhgdib, Bnc2, Pcdhb11, Ddr1,
Hmcn2, Catsperg1, Flrt2, Mpp2, Oaf, Gng7, Cyp3a59, B4galnt1, Myo1c, Gng2, Rab6b, Aplp1, Cyp3a13, Rab23, Calm3, Fgf21, Sfrp4, Cobl, D7Ertd443e, Aqp1, Ccdc8, Ngf, Fxr1, Nfkb2, Cracr2b,
Fzd1, Cmbl, Ssu2, Fbln5, Ebf3, Nkd1, Tmem108, Mamdc2, Bpi, Sh2d4b, Emcn, Pde4a, Adamtsl1, Omd, Ano1, Arsb, Pald1, Arhgef40, Col6a3, Eda, Scn2b, Stx4a, Catsperg2, Ak5, Camk2a,
Psma6, Vim, Chst14, Frem1, Abca2, Prtg, Plscr4, Nfatc4, Susd2, Lama4, Pcdhga2, Tulp1, Syne1, Itga10, Cavin2, Col8a2, Unc5c, S100a4, Insyn1, Crtap, Apbb2, Lhfpl4, Chst3, Cyp2d10, Pax5,
Adcy1, Xxylt1, Tmed1, Ldb3, Meox2, Dact3, Hspg2, Rhbdl3, Fam124a, Sparc, Eif2b2, Dhrs3, B3gat1, Acp5, C3, Selenbp1, Adgrl3, Kif26a, Pcbp4, Sptbn1, Col8a1, Ccdc102a, Heph, Cd34, Itga11,
Pla2g4a, Stard8, Krtap4-7, Crispld1, Mgat4b, Cpne2, Cped1, Lrrc8c, Kank4, Asic1, Klhl33, Gpt, Slc66a3, Pagr1b, Stk32a, Gpr3, Tubgcp6, Adcy3, Rxrg, Eid1, Asap2, B3gnt9, Rsu1, Pcdhb10, Adamts4,
Setx, Pnma1, Runx1t1, Ehd2, Kcnn3, Synpo, Spsb4, Tmem54, Akt1, Klhl13, Mmp16, Sncg, Cnn1, Grin2a, Oc90, Slc24a3, Mrap2, Cdc50a, Neurl1b, Selp, Sardh, Sdf4, Spry1, Ptgis, Gpm6b,
Fam171a1, Cadm2, Cntn1, Zbtb46, Gpr15lg, Cracd, Samd11, Shbg, Slc16a2, Pmepa1, Slc49a4, Hemk1, Hvcn1, Bhlhe23, Nucks1, St3gal2, Crip1, Cand2, Apbb1, Itih5, Cyp2d12, Pcdhb5, Dnm3, Nt5dc2, Mamdc4,
Slc25a48, Grk5, Clhc1, Fbxl22, Ppfibp2, Mrfap1, Ehd3, Chn1, Serpinf1, Cdh5, Tbx21, Arap3, Relt, Tuba1a, Capn6, Tpbgl, Aebp1, Xpnpep2, Vstm4, Ndrg2, Chrdl1, Dio3, Rgmb, Rgs14, Lrrc56,
Tmem109, Lipc, Pcdhb3, Pcdhac2, Slit3, Sox18, Prss12, Shisa3, Rpl28, Galnt11, Stum, Cercam, Eml1, Tcp11, Zcchc2, Fbln1, Jcad, Ptprb, Itm2a, Cops4, Trim6, Arhgef25, Llgl2, Dhh, Stx3,
Ltbp4, Kctd12, Stat6, Lrrc55, Sertad4, Cc2d2a, Marveld1, Sync, Patl2, Gipc3, Naalad2, Col1a1, Cfap251, Ocln, Fam13c, Kcnh7, Heyl, Sh3tc2, Cbln4, Rai2, Zfand5, Ttyh2, Nid2, Ift38, Olfml1,
Lum, Ltk, Asb9, Ltc4s, Olfm1, Tmem151a, Camk2n1, Ephx1, S100b, Heg1, Arl2, Megf8, Scn4b, Nav3, Mrgprf, Cyp2d11, Cyp3a41b, Sorcs2, Cyp2e1, Olfml3, Mapk10, Uba6, Arrb1, Grk6, Mettl24,
Ppp1r9b, Muc1, Rem1, Hey1, Hrk, Six2, Chrd, Tnfsf13, Lgals1, Rnf130, Zfp521, Tril, Smoc1, Smoc2, Nherf2, Pcdhb8, Tsks, Vegfd, Lmbr1l, Trp73, Plxdc2, Arhgef6, Agt, Fxn, Nova1,
Pkdcc, Bicc1, Cdr2l, Dus1l, Fam229b, Fbln2, Celf3, Islr, Zdhhc22, Msx1, Col16a1, Endod1, 2510009E07Rik, Slc9a9, Fkbp10, C1qtnf9, Ppic, Pxmp4, Lilra5, Ank2, Lmo2, Serpinb6e, Kcnip3, Hspb6, Cd81,
Vars2, Adamtsl2, Brsk1, Pkn1, Igfbp5, Antxr1, Tep1, Smad6, Pdgfrb, Lrrc74a, Nr2f1, Ctsz, Fut8, Efs, Cmtm5, Vipr1, Lysmd4, Igfbp7, Abhd18, Gfra1, Sco2, Garem2, Zfp618, Slc2a10, Negr1,
Rps27a, Add1, Rgs7bp, Hmcn1, Adamts2, Cldn11, Fxyd6, Tgfb2, Pde1a, Kank2, Pigq, Pknox2, Nr2f2, Fstl1, Serpinb6b, Vwce, Nmnat2, Mgat5, Fkbp9, Pcsk5, Radil, Cyp3a41a, Copz2, Speg, Tspan11,
Col5a3, Lilra6, Coro2b, Mn1, Adamts12, Armh4, Sfrp2, Ttc7b, Cd99l2, Eps8l2, Scn9a, Trappc2l, Eif3c, Rspo3, Tgfbr2, Gpr152, Tusc3, Foxc2, Efemp2, Entrep2, Pgf, Atp1b2, Eif5b, Cyth3, Popdc1,
Bhlhe40, Tslp, Tspan9, Prkx, Egflam, Nrgn, Etnk2, C1rb, Ncald, Gpr37l1, Bmp4, Nr3c1, Gna14, Ctsk, Htra1, Foxf2, Kcnq2, Psmg2, Myh10, Tshz3, Pcdhb4, Ramp2, Kcnd2, Pcdhgb7, Clrn3,
Fap, Hspb8, Epb41l1, Abcc3, Nrp1, Iqsec1, Fzd2, Cln8, Shc3, Parva, Cep112, Vangl2, Gabre, Jhy, Calm1, Mxra8, Klhl30, Pcdhb6, Neb, C1ra, Tmod2, Exd1, Polr2j, Tns3, Sspn,
Pirb, Eln, C1qtnf7, Dzip1, Gdpd5, Nt5e, Pigx, Gpr173, Ska2, Pcolce2, Samd3, Pnpla6, Mapk8ip1, Tmem252, Wt1, Ptgs1, Spag17, Wnt11, Plppr2, Chp1, Reep2, Mmp11, Naaladl1, Stag2, Rnf139,
Elane, Igdcc3, Pltp, Cyp2d26, Prrx1, Esr1, Gpc6, Nhsl2, D630003M21Rik, Arpin, Slc2a5, Lgr6, Iffo1, F10, 6430571L13Rik, Dcn, 2300002M23Rik, Mid1, Dock7, Rasl12, Pcdhga3, Htr2b, Adam33, Foxs1, Clic5,
Adpgk, Bace1, Tspan4, Cd109, Gpx8, Mtif2, Fbxo38, Nrxn2, Ankrd35, Bhlhe22, Adgra2, Lrfn5, Sgce, Ssc5d, Art4, Colgalt2, Sp2, Syt11, Aplnr, Lhfpl2, Hmgcll1, Anxa6, Poglut3, Zcchc24, Glipr2,
Cdh23, Eid2, Cyp3a11, Pdzd2, Gfra3, Bmper, Ecm2, Igdcc4, Tbc1d24, Nptxr, Ttc28, Glis2, Syde1, C1s2, Serpinh1, Nisch, Pdlim2, Gucy1a2, Sharpin, Lix1l, Itm2c, Phldb1, Slc37a2, Chst12, Mef2c,
Angpt1, Itpkb, Ica1, Tppp3, B3gnt2, Hr, Gabarap, Plcl2, Septin9, Mast2, Nfia, Pcdhb18, Fbxo17, 5031439G07Rik, Sod3, Nfix, Dner, Ltbp3, Plxnd1, Tfrc, Aspn, Card9, Adgrd1, Arhgap31, Brinp3,
Dpf3, Plekha6, Nadsyn1, Nos1, Mical1, Mthfd1l, Ube2g2, D430019H16Rik, Nalf1, Col6a1, Pkd1l1, Dbh, Gpr153, Nxpe3, Gdf6, Ctso, Brms1, Cyp2d34, Gli2, Cfd, Hoxd11, Ecrg4, Loxl3, Smarca2, Odad3,
Abi3bp, Upk2, Fgr, Clip3, Sppl2b, Palm, Usp22, Cep19, Plpp1, Dpep2, Ptpn1, Tmem229b, Map4, Zfp687, Serpinb6a, Ogn, Piezo1, Adamtsl4, Arhgef19, Mab21l1, Slc6a2, Rgs22, Rgn, Syn3, Pnma2,
Nlgn3, Nudt11, Ift52, Sobp, Cpe, Tmem238, Il33, Tspan18, Cilp, Nhlrc4, Rnf112, Rras, Chrm1, Cabp4, Pgghg, Matn2, Enah, Ephb2, Nudt10, Adamts16, Igfbp6, Serping1, Gask1a, Tcf21, Ror1,
Hip1, Gprc5b, Hcar1, Tmem115, Ndn, Yif1b, Ndnf, Pdzrn3, Stra8, Il4i1, S100a16, Faim2, Tmem119, Twist2, Maged2, Ddc, Yars1, Inmt, Zeb2, Resp18, Catsperq, Fyn, Myh9, Cnih2, Ankrd29,
Itga9, Sgcd, C7, Scara3, Prex2, Ptprn2, Bahcc1, Cage1, Fzd7, Sorbs3, Mapk12, Cyp3a16, Lamb2, Baalc, Prickle2, Pbx1, Zfp575, Ntm, Slit2, Mfap4, Cavin3, Lfng, Col1a2, Fblim1, Rgma,
Col15a1, Lrrn4cl, Rgs11, Gtpbp6, Clec3b, Cpvl, Gli3, Efemp1, Rnh1, Lingo1, Fscn1, Myct1, Apba1, Cox7a1, Ablim3, 4933411K16Rik, Bche, Pabpc5, Nrn1, Emilin1, Cmip, Elovl2, Mylk, Fbxl7, Ptprs,
Olfml2b, Rhoj, Lrrc17, Evc, Vamp5, Nme4, Arhgef16, Trpm5, Eng, Cpq, Fndc5, Krtdap, Msrb3, Rgs12, Ptgfrn, Lrrc4b, Hspa12a, Calhm2, Epdr1

Transcription factor: Zfp423 (zinc finger protein 423)
